SKI (SKI proto-oncogene) (part 3 of 5)
Homo sapiens, GTRD 20.06

Method: at least one ChIP-seq meta-cluster of the factor in the promoter, -1000 to +100 bp from the transcription start site

Bound genes, continued:
ENSG00000277072, ENSG00000277142, ENSG00000277192, ENSG00000277427, ENSG00000277444, ENSG00000277469, ENSG00000277511, ENSG00000277524, ENSG00000277527, ENSG00000277602, ENSG00000277782, ENSG00000277830, ENSG00000278013, ENSG00000278050, ENSG00000278077, ENSG00000278144, ENSG00000278400, ENSG00000278922, ENSG00000278951, ENSG00000278952, ENSG00000278953, ENSG00000278998, ENSG00000279021, ENSG00000279040, ENSG00000279048,
ENSG00000279063, ENSG00000279065, ENSG00000279086, ENSG00000279119, ENSG00000279140, ENSG00000279161, ENSG00000279164, ENSG00000279174, ENSG00000279198, ENSG00000279227, ENSG00000279259, ENSG00000279268, ENSG00000279283, ENSG00000279300, ENSG00000279306, ENSG00000279320, ENSG00000279322, ENSG00000279344, ENSG00000279369, ENSG00000279396, ENSG00000279407, ENSG00000279422, ENSG00000279423, ENSG00000279430, ENSG00000279431,
ENSG00000279476, ENSG00000279491, ENSG00000279520, ENSG00000279539, ENSG00000279584, ENSG00000279601, ENSG00000279602, ENSG00000279613, ENSG00000279641, ENSG00000279673, ENSG00000279693, ENSG00000279699, ENSG00000279708, ENSG00000279719, ENSG00000279742, ENSG00000279753, ENSG00000279799, ENSG00000279840, ENSG00000279859, ENSG00000279865, ENSG00000279879, ENSG00000279884, ENSG00000279886, ENSG00000279901, ENSG00000279908,
ENSG00000279930, ENSG00000280017, ENSG00000280129, ENSG00000280138, ENSG00000280151, ENSG00000280155, ENSG00000280167, ENSG00000280194, ENSG00000280211, ENSG00000280221, ENSG00000280233, ENSG00000280277, ENSG00000280303, ENSG00000280304, ENSG00000280326, ENSG00000280331, ENSG00000280400, ENSG00000280414, ENSG00000280417, ENSG00000280426, ENSG00000280440, ENSG00000280530, ENSG00000280607, ENSG00000280671, ENSG00000280717,
ENSG00000280778, ENSG00000280852, ENSG00000280893, ENSG00000280916, ENSG00000280987, ENSG00000280991, ENSG00000281010, ENSG00000281311, ENSG00000281348, ENSG00000281501, ENSG00000281741, ENSG00000281760, ENSG00000282527, ENSG00000282682, ENSG00000282804, ENSG00000282827, ENSG00000282840, ENSG00000282933, ENSG00000282950, ENSG00000283138, ENSG00000283208, ENSG00000283224, ENSG00000283233, ENSG00000283299, ENSG00000283352,
ENSG00000283411, ENSG00000283515, ENSG00000283528, ENSG00000283549, ENSG00000283553, ENSG00000283563, ENSG00000283590, ENSG00000283635, ENTPD1-AS1, ENTPD4, ENTPD5, ENTPD6, ENTPD7, ENTPD8, ENTR1, ENTREP3, EOGT, EP300, EP400, EP400P1, EPAS1, EPB41, EPB41L2, EPB41L4B, EPB41L5,
EPC1, EPC1-AS1, EPC2, EPCAM, EPDR1, EPG5, EPHA1, EPHA1-AS1, EPHB1, EPHB2, EPHB3, EPHB4, EPHB6, EPHX1, EPHX2, EPM2A, EPM2A-DT, EPM2AIP1, EPN1, EPN2, EPO, EPOR, EPPK1, EPRS1, EPS15,
EPS15-AS1, EPS8, EPS8L2, ERAL1, ERAP2, ERBB2, ERBB3, ERBIN, ERC1, ERCC1, ERCC2, ERCC3, ERCC4, ERCC5, ERCC6L2, ERCC6L2-AS1, ERF, ERFE, ERG28, ERGIC1, ERI1, ERI2, ERICH1, ERICH6, ERICH6-AS1,
ERLEC1, ERLN, ERMAP, ERMARD, ERMP1, ERN1, ERN2, ERRFI1, ERV3-1, ERVE-5, ERVFRD-1, ERVK3-1, ESAM, ESAM-AS1, ESCO1, ESD, ESF1, ESPN, ESR2, ESRP2, ESRRA, ESS2, ESYT1, ESYT2, ESYT3,
ETAA1, ETF1, ETFA, ETFB, ETFDH, ETFRF1, ETHE1, ETNK1, ETNK1-DT, ETNK2, ETS1, ETS2, ETV1, ETV2, ETV3, ETV3L, ETV4, ETV5, ETV6, EVA1B, EVI2B, EVI5L, EVL, EVPLL, EWSR1,
EXD1, EXO1, EXOC1, EXOC2, EXOC3, EXOC3L1, EXOC3L4, EXOC5, EXOC6, EXOC7, EXOC8, EXOG, EXOSC10, EXOSC3, EXOSC4, EXOSC6, EXOSC7, EXOSC8, EXOSC8P1, EXOSC9, EXT1, EXT2, EXTL1, EXTL2, EXTL3,
EXTL3-AS1, EYA1, EYA3, EYS, EZH2, EZR, EZR-AS1, F12, F13A1, F13B, F2R, F2RL1, F2RL3, F3, F5, F7, FA2H, FAABTP, FAAP100, FAAP20, FAAP24, FABP1, FABP5, FABP5P3, FABP5P5,
FADS1, FADS2, FAF1, FAF2, FAH, FAHD1, FAHD2A, FALEC, FAM107B, FAM110A, FAM110B, FAM111A, FAM111A-DT, FAM114A2, FAM117B, FAM120A, FAM120AOS, FAM120B, FAM124A, FAM131B-AS2, FAM133B, FAM135A, FAM13A, FAM13B, FAM149B1,
FAM151B, FAM151B-DT, FAM157A, FAM161A, FAM162A, FAM167A, FAM168A, FAM168B, FAM171A1, FAM171A2, FAM171B, FAM184A, FAM187A, FAM193A, FAM193B, FAM199X, FAM20C, FAM216A, FAM217B, FAM219B, FAM21EP, FAM220A, FAM222A, FAM222B, FAM227B,
FAM228B, FAM229B, FAM241A, FAM3A, FAM3B, FAM3C, FAM43A, FAM47E, FAM47E-STBD1, FAM50A, FAM53A, FAM53B, FAM66C, FAM76A, FAM76B, FAM78A, FAM78B, FAM81A, FAM86B1, FAM86B3P, FAM86C1P, FAM87B, FAM89A, FAM89B, FAM8A1,
FANCA, FANCB, FANCD2, FANCG, FANCI, FANCL, FANK1, FAR1, FARP1, FARP2, FAS, FASN, FASTK, FASTKD1, FASTKD2, FASTKD3, FASTKD4, FASTKD5, FAT1, FAU, FBF1, FBL, FBLN1, FBN2, FBP1,
FBRS, FBRSL1, FBXL12, FBXL13, FBXL14, FBXL16, FBXL19, FBXL20, FBXL3, FBXL4, FBXL5, FBXL6, FBXL8, FBXL9P, FBXO11, FBXO15, FBXO2, FBXO21, FBXO22, FBXO24, FBXO25, FBXO28, FBXO30, FBXO31, FBXO32,
FBXO33, FBXO34, FBXO34-AS1, FBXO36, FBXO38, FBXO4, FBXO41, FBXO42, FBXO43, FBXO45, FBXO48, FBXO6, FBXO7, FBXW2, FBXW5, FBXW7, FBXW8, FBXW9, FCER1G, FCGR1BP, FCGR2A, FCGRT, FCHO1, FCHO2, FCHSD2,
FCMR, FCRL6, FCRLB, FDPS, FDX1, FDX2, FDXACB1, FDXR, FECH, FERMT3, FES, FEV, FFAR2, FFAR3, FGA, FGD2, FGD4, FGD5-AS1, FGF11, FGF18, FGF5, FGF8, FGF9, FGFBP3, FGFR1,
FGFR2, FGFR3, FGFR4, FGFRL1, FGG, FGGY, FGL1, FGR, FHAD1, FHIP1A, FHIP1A-DT, FHIP1B, FHIP2A, FHL1P1, FHL3, FHOD1, FIBCD1, FIBP, FILIP1L, FIRRE, FIRRM, FIS1, FITM2, FJX1, FKBP10,
FKBP14, FKBP15, FKBP1A, FKBP1B, FKBP2, FKBP4, FKBP5, FKBP8, FKBP9, FKBPL, FKRP, FKTN, FKTN-AS1, FLI1, FLII, FLJ13224, FLJ33534, FLJ38576, FLNA, FLOT1, FLOT2, FLT3, FLT3LG, FLVCR1, FLVCR1-DT,
FLVCR2, FLYWCH1, FMC1, FMC1-LUC7L2, FMNL1, FMNL2, FMNL3, FMO5, FMR1, FMR1-AS1, FN1, FN3KRP, FNBP1, FNBP1L, FNBP4, FNDC11, FNDC3A, FNDC3B, FNIP1, FNIP2, FNTA, FO704657.1, FOCAD-AS1, FOS, FOSB,
FOSL1, FOSL2, FOSL2-AS1, FOXA1, FOXA2, FOXA3, FOXJ1, FOXJ2, FOXJ3, FOXK1, FOXK2, FOXM1, FOXN2, FOXN3, FOXN3-AS1, FOXN4, FOXO1, FOXO3, FOXO4, FOXP1, FOXP4, FOXP4-AS1, FOXRED2, FPGS, FPGT,
FPGT-TNNI3K, FPR1, FPR2, FRA10AC1, FRAT1, FRAT2, FRG1, FRG1-DT, FRG1BP, FRG1HP, FRMD3, FRMD6, FRMD6-AS1, FRMPD1, FRS2, FRS3, FSAF1, FSCN1, FSCN3, FSD1, FSD1L, FSIP1, FSIP2, FST, FSTL3,
FTCD, FTH1, FTL, FTO, FTSJ1, FTSJ3, FUBP1, FUBP3, FUOM, FUS, FUT4, FUT5, FUT7, FXN, FXNP2, FXR1, FXYD2, FXYD5, FYB1, FYN, FYRD1, FYTTD1, FZD1, FZD2, FZD3,
FZD4, FZD4-DT, FZD5, FZD7, G2E3, G3BP1, G3BP2, G6PC1, G6PC3, G6PD, GAA, GAB1, GAB2, GAB3, GABARAP, GABARAPL1, GABBR1, GABPA, GABPB1, GABPB2, GABRE, GAD1, GADD45A, GADD45B, GADD45G,
GADD45GIP1, GAK, GALE, GALK1, GALK2, GALNS, GALNT1, GALNT10, GALNT11, GALNT17, GALNT2, GALNT3, GALNT4, GALNT7, GALNT7-DT, GALT, GAMT, GAN, GANC, GAPDH, GAPT, GAPVD1, GAREM1, GARNL3, GARS1,
GART, GAS1, GAS1RR, GAS2, GAS2L1, GAS5, GAS7, GASK1A, GATA2, GATA4, GATA6-AS1, GATAD1, GATAD2A, GATAD2B, GATC, GATD1, GATD1-DT, GBA1, GBA1LP, GBA2, GBF1, GBGT1, GBP2, GBP5, GCAT,
GCC1, GCC2, GCFC2, GCGR, GCHFR, GCLC, GCLM, GCN1, GCNT2, GCNT2P1, GCSH, GDE1, GDF15, GDF5, GDI1, GDI2, GDNF, GDPD1, GDPD5, GDPGP1, GEMIN4, GEMIN5, GEMIN6, GEMIN7, GEMIN8,
GEN1, GET1, GET4, GFER, GFI1, GFI1B, GFM1, GFOD1, GFOD2, GFPT1, GFUS, GGA1, GGA2, GGA3, GGACT, GGCX, GGH, GGNBP2, GGPS1, GGT5, GGT7, GHET1, GHITM, GHRHR, GHRL,
GID4, GID8, GIGYF2, GIHCG, GIMAP1, GIMAP1-GIMAP5, GINM1, GINS1, GINS2, GINS3, GINS4, GIPC1, GIPC2, GIPR, GIT1, GIT2, GJA3, GJB1, GJB2, GK, GK5, GKAP1, GLA, GLB1, GLB1L,
GLCCI1, GLCE, GLE1, GLG1, GLI1, GLI4, GLIPR1, GLIPR1L1, GLIPR1L2, GLIS2, GLIS2-AS1, GLIS3, GLMN, GLO1, GLOD4, GLRA1, GLRX2, GLRX3, GLS2, GLT8D1, GLT8D2, GLTP, GLUD1P2, GLUD1P3, GLUL,
GLYCTK, GLYR1, GM2A, GMCL1, GMDS, GMDS-DT, GMEB1, GMFB, GMFG, GMIP, GMNN, GMPPB, GMPR, GMPR2, GMPS, GNA11, GNA13, GNA15, GNA15-DT, GNAI2, GNAI3, GNAL, GNAQ, GNAS, GNAZ,
GNB1, GNB1-DT, GNB1L, GNB2, GNB4, GNB5, GNG2, GNG5, GNGT2, GNL1, GNL2, GNL3, GNPAT, GNPDA1, GNPDA2, GNPNAT1, GNPTAB, GNPTG, GNRHR2, GNS, GOLGA1, GOLGA3, GOLGA4, GOLGA4-AS1, GOLGA5,
GOLGA8A, GOLIM4, GOLM1, GOLM2, GOLPH3, GON7, GOPC, GORAB-AS1, GORASP1, GORASP2, GOSR1, GOSR2, GOT1, GOT1-DT, GOT2, GPA33, GPAA1, GPALPP1, GPAM, GPAT3, GPATCH11, GPATCH2, GPATCH4, GPATCH8, GPBP1,
GPBP1L1, GPCPD1, GPD1, GPD1L, GPHN, GPHRA, GPI, GPKOW, GPN1, GPN2, GPN3, GPNMB, GPR107, GPR108, GPR132, GPR137, GPR137B, GPR137C, GPR141, GPR146, GPR153, GPR155, GPR157, GPR160, GPR162,
GPR17, GPR18, GPR180, GPR183, GPR199P, GPR3, GPR34, GPR35, GPR55, GPR61, GPR63, GPR84, GPR85, GPRC5B, GPS2, GPS2P2, GPSM2, GPSM3, GPT, GPT2, GPX1, GPX3, GPX4, GRAMD1A, GRAMD1B,
GRAMD1C, GRAMD4, GRB10, GRB2, GRB7, GRHL1, GRHL3, GRHPR, GRIFIN, GRIK1-AS3, GRIN2A, GRIN2C, GRIPAP1, GRK2, GRK3, GRK3-AS1, GRK5, GRK6, GRN, GRPEL1, GRPEL2, GS1-24F4.2, GSAP, GSDMD, GSE1,
GSEC, GSG1L, GSK3A, GSK3B, GSK3B-DT, GSN, GSPT1, GSR, GSTA3, GSTA4, GSTCD, GSTK1, GSTM2, GSTO1, GSTP1, GSTT4, GSTZ1, GTF2A1, GTF2A1-AS1, GTF2A2, GTF2B, GTF2E2, GTF2F1, GTF2F2, GTF2H1,
GTF2H3, GTF2H4, GTF2I, GTF2IP4, GTF2IRD1P1, GTF3C1, GTF3C2, GTF3C2-AS2, GTF3C3, GTF3C4, GTF3C5, GTF3C6, GTPBP1, GTPBP3, GTSE1, GTSE1-DT, GTSF1, GUCD1, GUCY2D, GUK1, GUSB, GUSBP1, GUSBP11, GUSBP2, GVQW3,
GXYLT1, GXYLT1P5, GXYLT2, GYG1, GYG2, GYPC, GYS1, GZF1, GZMA, GZMOP, H1-10, H1-2, H1-4, H1-9P, H2AC11, H2AC12, H2AC15, H2AC17, H2AC20, H2AC21, H2AC25, H2AC4, H2AC6, H2AX, H2AZ1,
H2AZ2, H2AZ2-DT, H2BC11, H2BC12, H2BC15, H2BC17, H2BC18, H2BC21, H2BC4, H2BC5, H2BC6, H3-3A, H3-3B, H3C1, H3C10, H3C11, H3C12, H3C4, H3C9P, H3P41, H4C1, H4C11, H4C12, H4C13, H4C16,
H4C2, H4C4, H4C5, H4C8, H6PD, HAAO, HABP4, HACD3, HADH, HADHA, HADHB, HAGH, HAGHL, HAGLR, HAL, HAMP, HAPSTR1, HARBI1, HARS1, HARS2, HAS3, HASPIN, HAUS1, HAUS2, HAUS4,
HAUS5, HAUS5-DT, HAUS8, HBP1, HBS1L, HCAR2, HCAR3, HCFC1, HCFC1-AS1, HCFC1R1, HCFC2, HCG20, HCG27, HCK, HCLS1, HCN3, HCP5, HCRTR1, HCST, HDAC1, HDAC10, HDAC2, HDAC3, HDAC4, HDAC5,
HDAC7, HDAC9, HDDC3, HDGF, HDGFL2, HDHD2, HDHD5, HDHD5-AS1, HDIP1, HDLBP, HEATR1, HEATR3, HEATR5A, HEATR5A-DT, HEATR5B, HEATR6, HEBP1, HEBP2, HECTD1, HECTD2, HECTD3, HECW2, HEG1, HELB, HELQ,
HELZ, HELZ2, HEMK1, HEMK2, HEPHL1, HERC1, HERC3, HERC4, HERC5, HERC6, HERPUD1, HERPUD2, HERPUD2-AS1, HES1, HES6, HEXA, HEXA-AS1, HEXB, HEXD, HEXIM1, HEXIM2, HEY1, HEY2, HEY2-AS1, HEYL,
HGD, HGH1, HGS, HGSNAT, HHAT, HHEX, HHIPL2, HIBADH, HIBCH, HIC1, HID1, HIF1A, HIF1AN, HIGD2B, HINT1, HINT3, HIP1, HIPK1, HIPK1-AS1, HIPK2, HIPK3, HIRA, HISLA, HIST1H3B, HIVEP1,
HIVEP2, HJV, HK1, HK2, HK2-DT, HK3, HLA-DMA, HLA-DMB, HLCS, HLF, HLX, HM13, HM13-AS1, HM13-IT1, HMBOX1, HMBS, HMCES, HMG20A, HMGA1, HMGB1, HMGB2, HMGB3, HMGB3P22, HMGB3P29, HMGB3P4,
HMGCL, HMGCS1, HMGN1, HMGN2, HMGN4, HMGXB3, HMGXB4, HMMR, HMOX1, HMOX2, HMX3, HNF4A-AS1, HNF4G, HNRNPA0, HNRNPA1, HNRNPA1P49, HNRNPA2B1, HNRNPAB, HNRNPC, HNRNPD, HNRNPDL, HNRNPF, HNRNPH1, HNRNPH2, HNRNPH3,
HNRNPK, HNRNPL, HNRNPLL, HNRNPM, HNRNPR, HNRNPU, HNRNPUL1, HOMER2, HOMER3, HOMEZ, HOOK2, HOOK3, HOTAIRM1, HOXA1, HOXA10-HOXA9, HOXA13, HOXA4, HOXA5, HOXA6, HOXB5, HOXB9, HOXC-AS1, HOXC4, HOXC5, HOXC6,
HOXC8, HOXC9, HOXD11, HOXD13, HOXD8, HP, HP1BP3, HPCAL1, HPD, HPDL, HPF1, HPN, HPR, HPS1, HPS3, HPS4, HPS5, HPS6, HPX, HR, HRAS, HRCT1, HRH1, HROB, HS1BP3,
HS2ST1, HS6ST1, HSBP1, HSCB, HSD11B1L, HSD11B2, HSD17B1-AS1, HSD17B11, HSD17B12, HSD17B14, HSD17B2, HSD17B6, HSD17B7, HSD3B7, HSD52, HSDL1, HSDL2, HSF1, HSF2BP, HSH2D, HSP90AA1, HSP90AB1, HSP90B1, HSPA1A, HSPA1L,
HSPA4L, HSPA5, HSPA5-DT, HSPA8, HSPBAP1, HSPD1, HSPE1, HSPE1-MOB4, HSPG2, HSPH1, HTD2, HTR5A, HTR7, HTR7P1, HTT, HTT-AS, HUS1, HVCN1, HYAL3, HYAL4, HYCC1, HYLS1, HYMAI, HYOU1, HYPK,
IARS1, IBA57, IBA57-DT, ICA1, ICA1L, ICAM1, ICAM2, ICAM3, ICAM4, ICE1, ICE2, ICMT, ICMT-DT, ID1, ID2, ID2-AS1, ID3, IDE, IDH1, IDH1-AS1, IDH2, IDH3A, IDI1, IDS, IDUA,
IER2, IER3IP1, IER5, IER5L, IFFO1, IFI16, IFI30, IFI35, IFIT2, IFIT3, IFIT5, IFITM1, IFITM10, IFITM2, IFNAR1, IFNAR2, IFNGR1, IFNGR2, IFRD1, IFRD2, IFT122, IFT140, IFT172, IFT22, IFT25,
IFT38, IFT46, IFT54, IFT56, IFT57, IFT74, IFT88, IGBP1, IGF1R, IGF2, IGF2-AS, IGF2BP1, IGF2BP2, IGF2BP3, IGFALS, IGFBP4, IGFBP6, IGFBP7, IGFL4, IGFLR1, IGHMBP2, IGLL1, IGLV3-9, IGLV4-69, IGLV6-57,
IGLVV-66, IGSF11, IGSF23, IGSF3, IKBKB-DT, IKBKE, IKBKG, IKZF1, IKZF2, IKZF3, IKZF4, IKZF5, IL10, IL10RB, IL11RA, IL12A, IL12A-AS1, IL13RA1, IL16, IL17D, IL17RA, IL17RD, IL17RE, IL18R1, IL18RAP,
IL19, IL1B, IL1R1, IL1RAP, IL1RN, IL21R, IL23A, IL2RB, IL2RG, IL32, IL33R, IL3RA, IL40, IL4I1, IL5, IL5RA, IL6R, IL6R-AS1, IL6ST, IL6ST-DT, IL7R, IL9R, ILF2, ILF3, ILF3-DT,
ILK, ILKAP, ILRUN, ILRUN-AS1, IMMP2L, IMPA1, IMPA2, IMPDH1, IMPDH2, INAFM1, INAVA, INCA1, ING1, ING2, ING2-DT, ING4, ING5, INHA, INHBA, INHBE, INIP, INKA1, INKA2, INKA2-AS1, INO80B,
INO80B-WBP1, INO80C, INPP1, INPP4A, INPP5A, INPP5B, INPP5D, INPP5E, INPP5F, INPP5K, INPPL1, INSIG1, INSIG1-DT, INSIG2, INSM2, INSR, INTS1, INTS10, INTS11, INTS12, INTS14, INTS15, INTS2, INTS3, INTS4,
INTS5, INTS6, INTS6-AS1, INTS6L, INTS6L-AS1, INTS9, INTU, IP6K2, IPMK, IPO13, IPO4, IPO5, IPO7, IPPK, IQCE, IQCF2, IQCH-AS1, IQCK, IQCN, IQGAP2, IQGAP3, IQSEC1, IRAG1-AS1, IRAG2, IRAK1,
IRAK1BP1, IRAK3, IRAK4, IRF1, IRF2, IRF2-DT, IRF2BP1, IRF2BP2, IRF2BPL, IRF5, IRF9, IRGM, IRGQ, IRS1, IRS2, IRX3, IRX5, ISCA2, ISCU, ISG15, ISG20L2, ISL2, ISLR2, ISM1, IST1,
ISY1, ISY1-RAB43, ITFG2, ITFG2-AS1, ITGA2B, ITGA4, ITGA5, ITGA6, ITGA7, ITGAE, ITGAL, ITGAM, ITGAV, ITGAX, ITGB1, ITGB1-DT, ITGB1BP1, ITGB1BP2, ITGB2, ITGB2-AS1, ITGB3BP, ITGB4, ITGB5, ITGB7, ITGB8,
ITGB8-AS1, ITIH1, ITM2B, ITM2C, ITPK1, ITPKA, ITPKB, ITPKB-IT1, ITPKC, ITPR1, ITPR2, ITPR3, ITPRID2, ITPRIP, ITPRIPL2, ITSN1, ITSN2, IVNS1ABP, IWS1, IYD, IZUMO4, JADE1, JADE2, JADE3, JAG1,
JAG2, JAGN1, JAK1, JAK2, JAM3, JARID2, JARID2-AS1, JDP2, JMJD1C, JMJD4, JMJD6, JMJD8, JMY, JOSD1, JPH2, JPH3, JPT1, JPT2, JPX, JRK, JSRP1, JTB, JTB-DT, JUN, JUNB,
JUND, JUP, KANK2, KANSL1, KANSL1-AS1, KANSL1L, KANSL3, KANTR, KAT14, KAT2B, KAT5, KAT6A, KAT6B, KAT8, KATNA1, KATNAL2, KATNIP, KAZALD1, KAZALD1-DT, KBTBD11-OT1, KBTBD2, KBTBD4, KBTBD6, KBTBD6-DT, KBTBD7,
KCMF1, KCNAB2, KCNC4, KCNC4-DT, KCNE1, KCNH1, KCNH8, KCNIP2, KCNIP2-AS1, KCNIP3, KCNJ11, KCNK17, KCNK5, KCNN2, KCNN4, KCNQ1OT1, KCNS2, KCNT1, KCTD10, KCTD11, KCTD14, KCTD15, KCTD17, KCTD18, KCTD2,
KCTD20, KCTD21-AS1, KCTD3, KCTD5, KCTD6, KCTD7, KCTD9, KDELR1, KDELR2, KDELR3, KDM1A, KDM1B, KDM2A, KDM2B, KDM3A, KDM3B, KDM4A, KDM4B, KDM4C, KDM5A, KDM5B, KDM5D, KDM6A, KDM6B, KDM7A,
KDM7A-DT, KDM8, KDSR, KDSR-DT, KEAP1, KHDC1, KHDC1-AS1, KHDRBS1, KHDRBS3, KHK, KHNYN, KHSRP, KIAA0232, KIAA0319L, KIAA0513, KIAA0753, KIAA0930, KIAA1143, KIAA1191, KIAA1217, KIAA1328, KIAA1549, KIAA1586, KIAA1958, KIAA2013,
KIF11, KIF13A, KIF13B, KIF14, KIF15, KIF16B, KIF17, KIF18B, KIF1B, KIF1C, KIF21A, KIF21B, KIF22, KIF26B, KIF2A, KIF3B, KIF5B, KIF9, KIFAP3, KIFBP, KIFC3, KIRREL3, KITLG, KIZ, KLC1,
KLC2, KLC4, KLF10, KLF11, KLF13, KLF16, KLF2, KLF2-DT, KLF3, KLF5, KLF6, KLF7, KLHDC1, KLHDC10, KLHDC2, KLHDC8B, KLHDC9, KLHL11, KLHL12, KLHL17, KLHL18, KLHL20, KLHL21, KLHL22, KLHL24,
KLHL26, KLHL27, KLHL28, KLHL32, KLHL35, KLHL36, KLHL38, KLHL42, KLHL5, KLHL6, KLLN, KLRC2, KLRC3, KLRG1, KLRK1, KLRK1-AS1, KMO, KMT2A, KMT2B, KMT2C, KMT2D, KMT2E, KMT5A, KMT5B, KMT5C,
KNG1, KNL1, KNOP1, KNSTRN, KNTC1, KPNA1, KPNA3, KPNA5, KPNA6, KPNA7, KPNB1, KPNB1-DT, KPTN, KRABD2, KRABD4, KRAS, KRCC1, KRI1, KRIT1, KRR1, KRT10, KRT10-AS1, KRT18P12, KRT18P64, KRT7,
KRT7-AS, KRT8, KRT80, KRTAP3-1, KRTAP5-7, KRTAP5-AS1, KRTCAP2, KSR1, KTN1, KTN1-AS1, KXD1, KYAT1, L3MBTL1, L3MBTL3, LACC1, LACTB, LACTB2, LACTB2-AS1, LAG3, LAIR1, LAMA2, LAMC1, LAMP1, LAMP2, LAMTOR1,
LAMTOR2, LAMTOR3, LAMTOR4, LAMTOR5, LAMTOR5-AS1, LANCL2, LAP3, LAPTM5, LARP1, LARP1BP2, LARP4, LARP4B, LARS1, LARS2, LAS1L, LASP1, LAT, LAT2, LATS1, LATS2, LAX1, LBHD1, LBR, LCA5L, LCK,
LCLAT1, LCN15, LCOR, LCORL, LCP1, LCP2, LCT-AS1, LCTL, LDAF1, LDAH, LDB1, LDC1P, LDHA, LDHAL6A, LDLR, LDLRAD3, LDLRAD4, LDLRAP1, LEF1-AS1, LEFTY1, LEMD2, LEMD3, LENG8, LENG8-AS1, LENG9,
LEO1, LEPR, LEPROT, LEPROTL1, LETM1, LETMD1, LFNG, LGALS1, LGALS12, LGALS2, LGALS8, LGI4, LGMN, LGR4, LGR5, LHPP, LIG1, LIG3, LIG4, LILRA1, LILRA2, LILRB2, LIMA1, LIMD1, LIMD2,
LIME1, LIMK1, LIMS1, LIMS1-AS1, LIN28B-AS1, LIN37, LIN54, LIN7A, LIN7B, LIN7C, LIN9, LINC-PINT, LINC00112, LINC00216, LINC00229, LINC00240, LINC00243, LINC00278, LINC00327, LINC00339, LINC00347, LINC00426, LINC00460, LINC00466, LINC00467,
LINC00471, LINC00479, LINC00528, LINC00533, LINC00574, LINC00578, LINC00629, LINC00680, LINC00853, LINC00857, LINC00869, LINC00877, LINC00880, LINC00886, LINC00910, LINC00921, LINC00933, LINC00937, LINC00941, LINC00957, LINC00968, LINC01003, LINC01013, LINC01072, LINC01089,
LINC01101, LINC01116, LINC01124, LINC01126, LINC01128, LINC01132, LINC01134, LINC01140, LINC01145, LINC01149, LINC01169, LINC01215, LINC01262, LINC01270, LINC01271, LINC01275, LINC01281, LINC01285, LINC01293, LINC01303, LINC01353, LINC01359, LINC01366, LINC01399, LINC01426,
LINC01431, LINC01436, LINC01451, LINC01460, LINC01465, LINC01485, LINC01504, LINC01511, LINC01547, LINC01549, LINC01558, LINC01562, LINC01569, LINC01572, LINC01585, LINC01600, LINC01619, LINC01629, LINC01635, LINC01686, LINC01767, LINC01770, LINC01775, LINC01778, LINC01783,
LINC01825, LINC01826, LINC01843, LINC01844, LINC01876, LINC01909, LINC01931, LINC01962, LINC01970, LINC01985, LINC01990, LINC02014, LINC02026, LINC02028, LINC02029, LINC02090, LINC02139, LINC02166, LINC02168, LINC02193, LINC02217, LINC02218, LINC02236, LINC02256, LINC02274,
LINC02288, LINC02352, LINC02356, LINC02366, LINC02404, LINC02453, LINC02454, LINC02458, LINC02481, LINC02482, LINC02518, LINC02541, LINC02569, LINC02593, LINC02608, LINC02609, LINC02611, LINC02614, LINC02615, LINC02683, LINC02709, LINC02724, LINC02733, LINC02739, LINC02757,
LINC02762, LINC02777, LINC02798, LINC02800, LINC02846, LINC02851, LINC02863, LINC02870, LINC02889, LINC02901, LINC02945, LINC02971, LINC02980, LINC02981, LINC02983, LINC02985, LINC03009, LINC03011, LINC03014, LINC03015, LINC03033, LINC03040, LINC03064, LINC03100, LINC03140,
LINC03143, LINC03146, LIPT1, LIPT2, LIPT2-AS1, LITAF, LITAFD, LITATS1, LIX1L, LIX1L-AS1, LLGL1, LLGL2, LLPH, LLPH-DT, LMAN2, LMBR1, LMBR1L, LMBRD1, LMCD1, LMF2, LMNA, LMNB1, LMNB1-DT, LMNB2, LMNTD2,
LMO1, LMO2, LMO4, LMO7, LMO7-AS1, LMTK3, LNC-LBCS, LNCATV, LNCMB1, LNCOC1, LNP1, LNPEP, LNPK, LNX2, LOC100128362, LOC100129844, LOC100130357, LOC100130612, LOC100131496, LOC100287808, LOC100288637, LOC100289230, LOC100419293, LOC100421173, LOC100422399,
LOC100505942, LOC100505985, LOC100506235, LOC100507250, LOC100652758, LOC101926907, LOC101926948, LOC101927018, LOC101927344, LOC101927588, LOC101927687, LOC101927702, LOC101927708, LOC101927993, LOC101928389, LOC101929270, LOC101929408, LOC101929488, LOC101929566, LOC101929609, LOC101929657, LOC101929698, LOC102723701, LOC102723834, LOC102724877,
LOC105369167, LOC105369187, LOC105369728, LOC105369885, LOC105369908, LOC105370103, LOC105370489, LOC105370532, LOC105370777, LOC105370792, LOC105370969, LOC105371083, LOC105371240, LOC105371279, LOC105371773, LOC105371789, LOC105372165, LOC105372295, LOC105372424, LOC105372430, LOC105372441, LOC105372480, LOC105372990, LOC105373496, LOC105374796,
LOC105375903, LOC105375924, LOC105376892, LOC105377134, LOC107984643, LOC107984948, LOC107985020, LOC107985688, LOC115308161, LOC117779438, LOC122526780, LOC124900193, LOC124900217, LOC124900246, LOC124900275, LOC124900322, LOC124900372, LOC124900399, LOC124900409, LOC124900428, LOC124900430, LOC124900476, LOC124901355, LOC124901405, LOC124901582,
LOC124902453, LOC124902709, LOC124902769, LOC124902923, LOC124903031, LOC124903567, LOC124903619, LOC124903629, LOC124903670, LOC124903852, LOC124904048, LOC124904072, LOC124904242, LOC124904411, LOC124904522, LOC124904544, LOC124904546, LOC124904642, LOC124904686, LOC124904695, LOC124904795, LOC124904890, LOC124904917, LOC124905119, LOC124905134,
LOC124905170, LOC124906209, LOC124906379, LOC124909425, LOC127814295, LOC388282, LOC613206, LOC729732, LOC730098, LOC730668, LOH12CR2, LONP1, LONP2, LONRF1, LONRF3, LOX, LOXL4, LPAR2, LPAR5, LPCAT2, LPCAT3, LPCAT4, LPGAT1, LPGAT1-AS1, LPIN1,
LPIN2, LPIN3, LPP, LPP-AS2, LPXN, LRATD2, LRBA, LRCH1, LRCH4, LRFN2, LRFN4, LRIF1, LRIG2, LRIG2-DT, LRMDA, LRP10, LRP11, LRP11-AS1, LRP12, LRP2, LRP2BP, LRP3, LRP4-AS1, LRP5, LRP5L,
LRP6, LRP8, LRPAP1, LRR1, LRRC1, LRRC14, LRRC20, LRRC23, LRRC25, LRRC27, LRRC28, LRRC32, LRRC34, LRRC37A3, LRRC37A5P, LRRC37B, LRRC40, LRRC41, LRRC45, LRRC46, LRRC47, LRRC51, LRRC57, LRRC58, LRRC59,
LRRC63, LRRC71, LRRC74B, LRRC75B, LRRC8A, LRRC8B, LRRC8C, LRRC8C-DT, LRRC8D, LRRC8E, LRRC9, LRRFIP1, LRRIQ3, LRRK1, LRSAM1, LRTM2, LRWD1, LSAMP, LSG1, LSM10, LSM11, LSM12, LSM14A, LSM14B, LSM2,
LSM3, LSM4, LSM5, LSM7, LSP1, LST1, LTA4H, LTAP1, LTB4R, LTBP1, LTBP2, LTBP3, LTBP4, LTBR, LTC4S, LTN1, LTO1, LUC7L, LUC7L2, LUC7L3, LUCAT1, LUZP1, LY6K, LY75, LY75-CD302,
LYG2, LYL1, LYN, LYNX1, LYPLA2, LYRM1, LYRM9, LYSET, LYSMD1, LYSMD3, LYST, LYZ, LZIC, LZTFL1, LZTS2, M1AP, M6PR, MAB21L3, MACF1, MACO1, MACROD1, MACROH2A1, MAD1L1, MAD2L1BP, MADCAM1,
MADD, MAF1, MAFA, MAFF, MAFG, MAFK, MAG, MAGEB2, MAGED2, MAGEF1, MAGI1-IT1, MAGI2-AS3, MAGI3, MAGIX, MAGOH, MAGOH-DT, MAGOHB, MAIP1, MAK16, MALAT1, MALSU1, MALT1, MAMDC2, MAML2, MAML3,
MAN1A2, MAN1B1, MAN1B1-DT, MAN1C1, MAN2A2, MAN2C1, MANBAL, MANEA-DT, MANEAL, MANF, MANSC1, MAP1A, MAP1LC3B, MAP1LC3B2, MAP2, MAP2K1, MAP2K2, MAP2K3, MAP2K5, MAP2K5-DT, MAP2K7, MAP3K1, MAP3K10, MAP3K11, MAP3K12,
MAP3K13, MAP3K14, MAP3K15, MAP3K20, MAP3K21, MAP3K3, MAP3K4, MAP3K5, MAP3K6, MAP3K7, MAP3K8, MAP3K9, MAP3K9-DT, MAP4, MAP4K2, MAP4K3, MAP4K3-DT, MAP4K4, MAP4K5, MAP6D1, MAP7, MAP7-AS1, MAP7D1, MAPK1, MAPK10,
MAPK11, MAPK12, MAPK13, MAPK14, MAPK1IP1L, MAPK3, MAPK6, MAPK6-DT, MAPK8IP3, MAPKAP1, MAPKAPK3, MAPKAPK5, MAPKAPK5-AS1, MAPKBP1, MAPRE2, MAPT, MARCHF10, MARCHF3, MARCHF4, MARCHF5, MARCHF6, MARCHF6-DT, MARCHF7, MARCHF8, MARCHF9,
MARCKSL1, MARF1, MARK2, MARK3, MARK4, MARS1, MASP1, MAST1, MAST2, MAST3, MASTL, MAT2A, MAT2B, MATCAP2, MATK, MATN1, MATN1-AS1, MAU2, MAX, MAZ, MB, MBD2, MBD3L1, MBD4, MBD6,
MBNL1, MBNL3, MBOAT1, MBOAT7, MBP, MBTD1, MBTPS1, MBTPS2, MC5R, MCAM, MCAT, MCC, MCCC2, MCCD1P1, MCEE, MCEMP1, MCF2L, MCF2L2, MCFD2, MCL1, MCM3, MCM3AP, MCM5, MCM6, MCM7,
MCM8, MCM8-AS1, MCM9, MCMBP, MCOLN1, MCRIP1, MCRIP2, MCTP1, MCTP2, MCTS1, MCUB, MCUR1, MDC1, MDFIC, MDH1B, MDH2, MDK, MDM2, MDM4, MDP1, ME1, ME2, MEAF6, MEAK7, MECP2
